Gene set: RECOMBINANT LYMPHOKINE
Species: Homo sapiens
Database: Harmonizome dataset DGIdb Drug Targets 2026
Link: https://dgidb.org/results?searchType=drug&searchTerms=RECOMBINANT LYMPHOKINE
Set type: drug
Association: protein-drug associations by data aggregation and curation
Measurement: association by data aggregation

Genes (7):
UMOD, HLA-DQA1, PLAT, ITGAL, LPL, ITGB2, FGF2
